GO term: L-malate dehydrogenase (NADP+) activity
Species: Mus musculus
Database: Gene Ontology annotations
Description: Catalysis of the reaction: (S)-malate + NADP+ = oxaloacetate + NADPH + H+.
Identifier: GO:0046554
Parent terms: is a malate dehydrogenase activity; is a oxidoreductase activity, acting on the CH-OH group of donors, NAD or NADP as acceptor
Aspect: molecular function
Evidence codes: IEA electronic annotation; ISO sequence orthology

Genes annotated directly (1):
- Mdh2 (malate dehydrogenase 2, NAD (mitochondrial)): enables, ISO; IEA
